Relations of Homo sapiens FHL5 in MSigDB transcription factor motif sets, through Pathway Commons

FHL5 has its expression controlled by FOXO4; POU6F1.